Organism: Homo sapiens
Source: Human Phenotype Ontology gene annotations

Genes with this phenotype in their diseases (93):
- ACAN (aggrecan): spondyloepimetaphyseal dysplasia, aggrecan type (OMIM:612813, 3/3); Spondyloepimetaphyseal dysplasia, aggrecan type (ORPHA:171866, very frequent)
- ADNP (activity dependent neuroprotector homeobox): Helsmoortel-Van der Aa syndrome (ORPHA:404448, very rare)
- ALX4 (ALX homeobox 4): Enlarged parietal foramina (ORPHA:60015, very rare)
- BICRA (BRD4 interacting chromatin remodeling complex associated protein): Coffin-Siris syndrome 12 (OMIM:619325, 1/12)
- BMP2 (bone morphogenetic protein 2): 20p12.3 microdeletion syndrome (ORPHA:261295, occasional)
- BMPR1A (bone morphogenetic protein receptor type 1A): Juvenile polyposis of infancy (ORPHA:79076, occasional)
- BORCS8 (BLOC-1 related complex subunit 8): neurodegeneration, infantile-onset, with optic atrophy and brain abnormalities (OMIM:620987, 1/4)
- BPTF (bromodomain PHD finger transcription factor): 17q24.2 microdeletion syndrome (ORPHA:529962, occasional)
- CBFB (core-binding factor subunit beta): cleidocranial dysplasia 2 (OMIM:620099, 2/8)
- COL2A1 (collagen type II alpha 1 chain): spondyloperipheral dysplasia (OMIM:271700)
- CREBBP (CREB binding lysine acetyltransferase): Rubinstein-Taybi syndrome due to 16p13.3 microdeletion (ORPHA:353281, frequent); Rubinstein-Taybi syndrome due to CREBBP mutations (OMIM:180849, 17/18); Rubinstein-Taybi syndrome due to CREBBP mutations (ORPHA:353277, very frequent)
- DACT1 (dishevelled binding antagonist of beta catenin 1): Townes-Brocks syndrome (ORPHA:857, occasional)
- DHX30 (DExH-box helicase 30): neurodevelopmental disorder with severe motor impairment and absent language (OMIM:617804, 1/12)
- DNM1L (dynamin 1L): encephalopathy, lethal, due to defective mitochondrial peroxisomal fission 1 (OMIM:614388, 1/1)
- DVL1 (dishevelled segment polarity protein 1): autosomal dominant Robinow syndrome 2 (OMIM:616331, 15/21); autosomal dominant Robinow syndrome 1 (OMIM:180700)
- DVL3 (dishevelled segment polarity protein 3): autosomal dominant Robinow syndrome 3 (OMIM:616894, 1/4)
- EED (embryonic ectoderm development): Cohen-Gibson syndrome (OMIM:617561)
- EP300 (EP300 lysine acetyltransferase): Rubinstein-Taybi syndrome due to EP300 haploinsufficiency (ORPHA:353284, very frequent); Rubinstein-Taybi syndrome due to CREBBP mutations (OMIM:180849, 17/18); Rubinstein-Taybi syndrome due to EP300 haploinsufficiency (OMIM:613684, 11/12)
- EXOSC2 (exosome component 2): retinitis pigmentosa-hearing loss-premature aging-short stature-facial dysmorphism syndrome (OMIM:617763, 3/3)
- EZH2 (enhancer of zeste 2 polycomb repressive complex 2 subunit): Weaver syndrome (OMIM:277590, 2/3); Weaver syndrome (ORPHA:3447, frequent)
- FGF9 (fibroblast growth factor 9): Multiple synostoses syndrome (ORPHA:3237, frequent); multiple synostoses syndrome 3 (OMIM:612961, very rare)
- FGFR1 (fibroblast growth factor receptor 1): Pfeiffer syndrome type 1 (ORPHA:93258, very frequent); osteoglophonic dysplasia (OMIM:166250, 2/5); Pfeiffer syndrome (OMIM:101600)
- FGFR2 (fibroblast growth factor receptor 2): Saethre-Chotzen syndrome (ORPHA:794, occasional); Apert syndrome (ORPHA:87, frequent); Pfeiffer syndrome type 3 (ORPHA:93260, very frequent); 4 more
- FGFR3 (fibroblast growth factor receptor 3): Saethre-Chotzen syndrome (ORPHA:794, occasional); Muenke syndrome (OMIM:602849, 14/46)
- FLNA (filamin A): otopalatodigital syndrome type 2 (OMIM:304120); Frontometaphyseal dysplasia (ORPHA:1826, very frequent); Melnick-Needles syndrome (OMIM:309350, 1/1)
- FLNB (filamin B): Larsen syndrome (ORPHA:503, very frequent)
- G6PC3 (glucose-6-phosphatase catalytic subunit 3): autosomal recessive severe congenital neutropenia due to G6PC3 deficiency (OMIM:612541)
- GATA4 (GATA binding protein 4): 8p23.1 microdeletion syndrome (ORPHA:251071, occasional)
- GDF5 (growth differentiation factor 5): Multiple synostoses syndrome (ORPHA:3237, frequent)
- GDF6 (growth differentiation factor 6): Multiple synostoses syndrome (ORPHA:3237, frequent)
- GJA5 (gap junction protein alpha 5): chromosome 1q21.1 deletion syndrome (OMIM:612474, 1/21)
- GJA8 (gap junction protein alpha 8): chromosome 1q21.1 deletion syndrome (OMIM:612474, 1/21)
- GLI3 (GLI family zinc finger 3): Pallister-Hall syndrome (ORPHA:672, frequent); Greig cephalopolysyndactyly syndrome (ORPHA:380, occasional); Greig cephalopolysyndactyly syndrome (OMIM:175700, 18/25); 1 more
- GPC3 (glypican 3): Simpson-Golabi-Behmel syndrome (ORPHA:373, frequent); Simpson-Golabi-Behmel syndrome type 1 (OMIM:312870)
- GPC4 (glypican 4): Keipert syndrome (OMIM:301026, 5/9); Keipert syndrome (ORPHA:2662, very frequent); Simpson-Golabi-Behmel syndrome (ORPHA:373, frequent)
- H3-3A (H3.3 histone A): Bryant-Li-Bhoj neurodevelopmental syndrome 1 (OMIM:619720, 2/33)
- HNRNPR (heterogeneous nuclear ribonucleoprotein R): neurodevelopmental disorder with dysmorphic facies and skeletal and brain abnormalities (OMIM:620073, 3/4)
- HPGD (15-hydroxyprostaglandin dehydrogenase): Isolated nail clubbing (ORPHA:217059, frequent)
- HYAL2 (hyaluronidase 2): Muggenthaler-Chowdhury-Chioza syndrome (OMIM:621063, 3/3)
- IFT56 (intraflagellar transport 56): biliary, renal, neurologic, and skeletal syndrome (OMIM:619534, 1/6)
- INPPL1 (inositol polyphosphate phosphatase like 1): Opsismodysplasia (ORPHA:2746, occasional)
- KCNH1 (potassium voltage-gated channel subfamily H member 1): Temple-Baraitser syndrome (ORPHA:420561, frequent); Temple-Baraitser syndrome (OMIM:611816, 5/6)
- KCTD1 (potassium channel tetramerization domain containing 1): scalp-ear-nipple syndrome (OMIM:181270, 1/19)
- LMBR1 (limb development membrane protein 1): triphalangeal thumb-polysyndactyly syndrome (OMIM:190605, 2/12)
- MAN2C1 (mannosidase alpha class 2C member 1): congenital disorder of deglycosylation 2 (OMIM:619775, 1/5)
- MAP3K7 (mitogen-activated protein kinase kinase kinase 7): frontometaphyseal dysplasia 2 (OMIM:617137, 15/16); Frontometaphyseal dysplasia (ORPHA:1826, very frequent)
- MED12 (mediator complex subunit 12): intellectual developmental disorder, X-linked, syndromic, Lujan-Fryns type (OMIM:309520, 3/6); FG syndrome 1 (OMIM:305450, 7/7)
- MEGF8 (multiple EGF like domains 8): MEGF8-related Carpenter syndrome (OMIM:614976, 1/5); Carpenter syndrome (ORPHA:65759, frequent)
- MEIS2 (Meis homeobox 2): cardiac malformation, cleft lip/palate, microcephaly, and digital anomalies (OMIM:600987)
- MIR140 (microRNA 140): spondyloepiphyseal dysplasia, nishimura type (OMIM:618618, 2/2)
- MSX2 (msh homeobox 2): Enlarged parietal foramina (ORPHA:60015, very rare)
- NOG (noggin): Stapes Ankylosis with Broad Thumbs and Toes (OMIM:184460, very frequent); Multiple synostoses syndrome (ORPHA:3237, frequent)
- NSD1 (nuclear receptor binding SET domain protein 1): Weaver syndrome (ORPHA:3447, frequent)
- NXN (nucleoredoxin): robinow syndrome, autosomal recessive 2 (OMIM:618529, 3/3); Autosomal recessive Robinow syndrome (ORPHA:1507, frequent)
- OFD1 (OFD1 centriole and centriolar satellite protein): Simpson-Golabi-Behmel syndrome type 2 (OMIM:300209, 1/3)
- OTUD6B (OTU deubiquitinase 6B): intellectual developmental disorder with dysmorphic facies, seizures, and distal limb anomalies (OMIM:617452, 6/12); Early-onset seizures-distal limb anomalies-facial dysmorphism-global developmental delay syndrome (ORPHA:505237, frequent)
- PACS1 (phosphofurin acidic cluster sorting protein 1): Schuurs-Hoeijmakers syndrome (ORPHA:329224, occasional)
- PAN2 (poly(A) specific ribonuclease subunit PAN2): developmental delay with variable cardiac and renal congenital anomalies and dysmorphic facies (OMIM:621384, 2/2)
- PCDHGC4 (protocadherin gamma subfamily C, 4): neurodevelopmental disorder with poor growth and skeletal anomalies (OMIM:619880, 3/19)
- PIGB (phosphatidylinositol glycan anchor biosynthesis class B): acrofrontofacionasal dysostosis 1 (OMIM:201180, occasional)
- POGZ (pogo transposable element derived with ZNF domain): intellectual disability-microcephaly-strabismus-behavioral abnormalities syndrome (OMIM:616364, 1/5)
- PPP2R3C (protein phosphatase 2 regulatory subunit B''gamma): XY type gonadal dysgenesis-associated anomalies syndrome (ORPHA:1770, very frequent)
- PRKD1 (protein kinase D1): congenital heart defects and ectodermal dysplasia (OMIM:617364, 1/3)
- PRKG2 (protein kinase cGMP-dependent 2): spondylometaphyseal dysplasia, pagnamenta type (OMIM:619638, 2/3)
- PSMD12 (proteasome 26S subunit, non-ATPase 12): 17q24.2 microdeletion syndrome (ORPHA:529962, occasional)
- PTEN (phosphatase and tensin homolog): Juvenile polyposis of infancy (ORPHA:79076, occasional); Bannayan-Riley-Ruvalcaba syndrome (ORPHA:109, occasional)
- PUF60 (poly(U) binding splicing factor 60): Intellectual disability-cardiac anomalies-short stature-joint laxity syndrome (ORPHA:508498, occasional)
- PYCR2 (pyrroline-5-carboxylate reductase 2): PYCR2-related microcephaly-progressive leukoencephalopathy (ORPHA:481152, occasional)
- RAB23 (RAB23, member RAS oncogene family): Carpenter syndrome (ORPHA:65759, frequent)
- RBM8A (RNA binding motif protein 8A): Thrombocytopenia-absent radius syndrome (ORPHA:3320, occasional); thrombocytopenia-absent radius syndrome (OMIM:274000, frequent)
- RERE (arginine-glutamic acid dipeptide repeats): neurodevelopmental disorder with or without anomalies of the brain, eye, or heart (OMIM:616975, 2/2)
- RLIM (ring finger protein, LIM domain interacting): intellectual disability, X-linked 61 (OMIM:300978)
- RNU5B-1 (RNA, U5B small nuclear 1): neurodevelopmental disorder with seizures and joint laxity (OMIM:621302, 1/4)
- ROR2 (ROR family WNT receptor 2): brachydactyly type B1 (OMIM:113000); Autosomal recessive Robinow syndrome (ORPHA:1507, frequent); autosomal recessive Robinow syndrome (OMIM:268310, 14/24)
- SALL1 (spalt like transcription factor 1): Townes-Brocks syndrome 1 (OMIM:107480, 3/4); Townes-Brocks syndrome (ORPHA:857, occasional)
- SATB2 (SATB homeobox 2): SATB2-associated syndrome due to a chromosomal rearrangement (ORPHA:251028, occasional); 2q32q33 deletion syndrome (ORPHA:251019, occasional); SATB2-associated syndrome due to a pathogenic variant (ORPHA:576283, frequent)
- SIAH1 (siah E3 ubiquitin protein ligase 1): Buratti-Harel syndrome (OMIM:619314, 2/5)
- SLC13A1 (solute carrier family 13 member 1): hyposulfatemia with skeletal dysplasia (OMIM:621654, 1/1)
- SLC6A1 (solute carrier family 6 member 1): Proximal 3p25.3 microdeletion syndrome (ORPHA:435638, occasional)
- SLC6A11 (solute carrier family 6 member 11): Proximal 3p25.3 microdeletion syndrome (ORPHA:435638, occasional)
- SMO (smoothened, frizzled class receptor): Curry-Jones syndrome (OMIM:601707, 2/10); Curry-Jones syndrome (ORPHA:1553, frequent)
- SMOC1 (SPARC related modular calcium binding 1): Microphthalmia with limb anomalies (ORPHA:1106, occasional)
- SNIP1 (Smad nuclear interacting protein 1): psychomotor retardation, epilepsy, and craniofacial dysmorphism (OMIM:614501, 2/2)
- SRCAP (Snf2 related CREBBP activator protein): Floating-Harbor syndrome (OMIM:136140, 7/10)
- SUMF1 (sulfatase modifying factor 1): mucosulfatidosis (OMIM:272200); Multiple sulfatase deficiency (ORPHA:585, frequent)
- SUZ12 (SUZ12 polycomb repressive complex 2 subunit): Weaver syndrome (ORPHA:3447, frequent)
- TBX5 (T-box transcription factor 5): Holt-Oram syndrome (ORPHA:392, occasional)
- TRPM3 (transient receptor potential cation channel subfamily M member 3): neurodevelopmental disorder with hypotonia, dysmorphic facies, and skeletal anomalies, with or without seizures (OMIM:620224, 1/7)
- TWIST1 (twist family bHLH transcription factor 1): Saethre-Chotzen syndrome (ORPHA:794, occasional); Robinow-Sorauf syndrome (OMIM:180750, 1/2)
- USP9X (ubiquitin specific peptidase 9 X-linked): intellectual developmental disorder, X-linked 99 (OMIM:300919, 2/5)
- WNT5A (Wnt family member 5A): autosomal dominant Robinow syndrome 1 (OMIM:180700)
- XYLT1 (xylosyltransferase 1): Desbuquois dysplasia 2 (OMIM:615777, 2/7); XYLT1-CDG (ORPHA:370930, frequent)
- ZNF668 (zinc finger protein 668): neurodevelopmental disorder with poor growth, large ears, and dysmorphic facies (OMIM:620194, 1/3)

Genes in whose patients this phenotype was looked for and not seen (1):
- H3-3B (H3.3 histone B): Bryant-Li-Bhoj neurodevelopmental syndrome 2 (OMIM:619721, 0/13)

Further genes annotated to more specific terms (5):
- HOXD13 (homeobox D13)
- B3GAT3 (beta-1,3-glucuronyltransferase 3)
- B3GALT6 (beta-1,3-galactosyltransferase 6)
- GNAS (GNAS complex locus)
- CHST3 (carbohydrate sulfotransferase 3)

Phenotype: Broad thumb
Increased thumb width without increased dorso-ventral dimension.
Identifier: HP:0011304
Synonyms: Broad phalanges of the thumb; Broad thumbs; Wide/broad thumb; Wide/broad thumb phalanges
Parent terms: is a Abnormality of thumb phalanx; is a Broad phalanges of the hand
Child terms with annotated genes: Spatulate thumbs (4); Broad distal phalanx of the thumb (4)
